Structure: v''esA neuron
Species: Drosophila melanogaster
Database: Alliance of Genome Resources curated wild-type expression
Description: Sensory PNS neuron of embryonic/larval prothoracic segment (Dambly-Chaudiere and Ghysen, 1986) that innervates a papillar sensilla. It lies on the anterior border, ventral to v''esB.
Identifier: FBbt:00002052
Synonyms: larval prothoracic v''esA neuron
Parent terms: is a prothoracic neuron; is a larval segmental nerve sensory neuron; is a prothoracic posterior fascicle neuron; is a sensory neuron of campaniform sensillum; is a larval external sense organ sensory neuron

Genes expressed here (1):
- Root (Rootletin): (late embryonic stage, immunohistochemistry) PMID:26483560
